Organism: Homo sapiens
Source: miEAA, miRPathDB GO Biological process mature

microRNAs (1):
hsa-miR-29a-3p

microRNA set: positive regulation of Wnt signaling pathway planar cell polarity pathway
